Organism: Homo sapiens
Source: MSigDB 2026.2.Hs, GO biological process

Members (6):
- BMP4 (bone morphogenetic protein 4)
- CDC42 (cell division cycle 42)
- FGF7 (fibroblast growth factor 7)
- FGFR2 (fibroblast growth factor receptor 2)
- NFIB (nuclear factor I B)
- SRSF6 (serine and arginine rich splicing factor 6)

Gene list: GOBP_EPITHELIAL_CELL_PROLIFERATION_INVOLVED_IN_LUNG_MORPHOGENESIS
epithelial cell proliferation involved in lung morphogenesis
Exact source: GO:0060502
